Organism: Rattus norvegicus
Source: NCI-Nature Pathway Interaction Database, Enrichment Map gene sets
Note: members projected from human orthologs

Genes (7):
Epha8, Epha7, Epha2, Epha6, Efna5, Epha4, Epha3

Pathway: EphrinA-EPHA pathway
